Organism: Candida albicans SC5314
Source: Gene Ontology annotations
Aspect: molecular function
Evidence codes: IBA biological aspect of ancestor

Genes annotated directly (1):
- CAALFM_C602650CA (uncharacterized protein): enables, IBA

GO term: pantothenate transmembrane transporter activity
Enables the directed movement of pantothenate across a membrane. Pantothenate is the anion of pantothenic acid, the amide of beta-alanine and pantoic acid; it is a B complex vitamin that is a constituent of coenzyme A and is distributed ubiquitously in foods.
Identifier: GO:0015233
Synonyms: vitamin B5 transmembrane transporter activity
Parent terms: is a monocarboxylic acid transmembrane transporter activity; is a modified amino acid transmembrane transporter activity; is a vitamin transmembrane transporter activity
